nup133
Homo sapiens, Harmonizome dataset GeneRIF Biological Term Annotations

nucleoporin 133kDa. The nuclear envelope creates distinct nuclear and cytoplasmic compartments in eukaryotic cells. It consists of two concentric membranes perforated by nuclear pores, large protein complexes that form aqueous channels to regulate the flow of macromolecules between the nucleus and the cytoplasm. These complexes are composed of at least 100 different polypeptide subunits, many of which belong to the nucleoporin family. The nucleoporin protein encoded by this gene displays evolutionarily conserved interactions with other nucleoporins. This protein, which localizes to both sides of the nuclear pore complex at interphase, remains associated with the complex during mitosis and is targeted at early stages to the reforming nuclear envelope. This protein also localizes to kinetochores of mitotic cells. [provided by RefSeq, Jul 2008] (NCBI Entrez Gene Database, 55746)

Set type: biological term
Association: gene-biological term associations from literature-supported statements describing functions of genes
Measurement: association by literature curation

Genes (2):
NUP133, NUP107
